Organism: Rattus norvegicus
Source: Rat Genome Database disease ontology annotations
Evidence codes: ISO sequence orthology

Genes annotated directly (1):
- Gnaq (G protein subunit alpha q): ISO from ClinVar PMID:23656586

Disease: meibomian cyst
A blepharitis that is characterized as a cyst in the eyelid that is caused by inflammation of a blocked meibomian gland, usually on the upper eyelid.
Identifier: DOID:9903
Synonyms: chalazia; chalazion; meibomian gland lipogranuloma
Parent terms: is a Cysts; is a blepharitis
